microRNA set: positive regulation of inward rectifier potassium channel activity (GO:1901980)
Species: Mus musculus
Database: miEAA, GO Annotations indirect mature

microRNAs (1):
mmu-miR-34a-5p
